Gene set: Epidermal Langerhans cell - Skin
Species: Homo sapiens
Database: Enrichr library HuBMAP ASCTplusB augmented 2022
Set type: marker genes of a cell type
Resource: https://hubmapconsortium.github.io/ccf-asct-reporter/

Genes (101):
MS4A4A, AADAC, TGM3, COL6A5, FCGBP, MYO1F, DSC1, CD1A, ATP13A5, GGTA1P, ITGAX, BPIFC, PLVAP, CLEC5A, FPR3, SERPINB12, CD163, ATP13A4, ASGR2, SDR9C7, LIPN, LCE5A, LCE1B, CLEC10A, CD1C,
AZGP1P1, IRF8, FOLR2, KRT77, CCL21, LAT2, AADACL2, RP11-599B13.9, UNC93A, HLA-DQA2, IGSF6, CD1E, LIPK, GIMAP8, ACER1, VSIG4, CCL19, SIGLEC10, LCE1A, FCGR2B, BTK, CCL14, LY86, C1QA, TPSAB1,
C1QC, XCR1, CTSG, MNDA, C1QB, TGM5, KCNJ18, LCE2C, FCGR2C, P2RY14, SPI1, SLURP1, ACKR1, KRT72, HPGDS, LCE2D, TYROBP, LCE2B, HLA-DQA1, AZGP1, CD1B, P2RY13, ARG1, SPARCL1, RNASE6,
MUCL1, LCE6A, LIPM, LCE1C, CIITA, KRT2, KRT73, LORICRIN, CD207, SLC46A2, TIFAB, FCER1A, SERPINA12, SPN, RNASE1, GSTA3, HLA-DQB2, SELP, KPLCE, F13A1, AIF1, FLG2, NCKAP1L, KRT78, MPEG1,
PSAPL1
